Organism: Caenorhabditis elegans
Source: Alliance of Genome Resources disease annotations
Evidence codes: IEA electronic annotation

Associated genes (3):
- fkb-3 (peptidylprolyl isomerase): implicated via orthology, IEA based on FKBP10 (Hsa)
- fkb-4 (peptidylprolyl isomerase): implicated via orthology, IEA based on FKBP10 (Hsa)
- fkb-5 (peptidylprolyl isomerase): implicated via orthology, IEA based on FKBP10 (Hsa)

Disease: osteogenesis imperfecta type 11
An osteogenesis imperfecta that has material basis in mutation in the FKBP10 gene on chromosome 17q21.
Identifier: DOID:0110351
Synonyms: OI11; OI, type XI; osteogenesis imperfecta type XI
Parent terms: is a autosomal recessive disease; is a osteogenesis imperfecta
